Organism: Caenorhabditis elegans
Source: Gene Ontology annotations
Aspect: biological process
Evidence codes: IEA electronic annotation; IGI genetic interaction; IMP mutant phenotype; NAS non-traceable author statement

Genes annotated directly (33):
- adr-1 (A-to-I RNA editing regulator adr-1): involved in, IMP PMID:12426375
- ain-1 (ALG-1 INteracting protein): involved in, IGI with ced-3 PMID:25432023
- apx-1 (Anterior pharynx in excess protein 1;Delta-like protein;EGF-like domain-containing protein): involved in, IGI with dsl-1, lag-2 PMID:14960273; IGI with dsl-1, lag-2, WB:WBGene00003004 PMID:14960273; IGI with let-60 PMID:14960273; IGI with WB:WBGene00003004 PMID:14960273
- bar-1 (Beta-catenin/armadillo-related protein 1): involved in, IGI with egl-18 PMID:11063687; IGI with sem-4 PMID:11063687; IMP PMID:11063687; IMP PMID:15935762
- bet-1 (Bromodomain-containing protein bet-1): involved in, IMP PMID:24349540
- cdc-14 (Tyrosine-protein phosphatase cdc-14): involved in, IMP PMID:21723944
- ced-3 (Cell death protein 3 subunit p17): involved in, IGI with ain-1 PMID:25432023
- cwn-1 (Protein Wnt-1): involved in, IGI with egl-20, lin-44 PMID:16930586; IEA
- egl-20 (Protein Wnt): involved in, IGI with cwn-1, lin-44 PMID:16930586
- hecd-1 (E3 ubiquitin-protein ligase;E3 ubiquitin-protein ligase hecd-1): involved in, IGI with lin-12 PMID:25552605
- lag-2 (Protein lag-2): involved in, IMP PMID:1769331
- let-60 (Ras protein let-60): involved in, IGI with tln-1 PMID:28135265; IGI with pat-2 PMID:28135265; IGI with pat-3 PMID:28135265
- let-92 (Serine/threonine-protein phosphatase 2A catalytic subunit): involved in, NAS PMID:10521400
- lin-12 (lin-12/Notch intracellular domain): involved in, IGI with hecd-1 PMID:25552605; IMP PMID:25552605; IMP PMID:8343960
- lin-29 (C2H2-type domain-containing protein;Zinc finger transcription factor lin-29): involved in, IMP PMID:30910805; IMP PMID:9334281
- lin-44 (Abnormal cell lineage protein 44): involved in, IGI with cwn-1, egl-20, mom-2 PMID:16930586; IEA
- lip-1 (Dual specificity protein phosphatase lip-1): involved in, IGI with let-23 PMID:11161219; IGI with let-60 PMID:11161219; IGI with lin-7 PMID:11161219; IGI with lin-12 PMID:11161219; 4 more
- mab-10 (NAB transcription cofactor mab-10): involved in, IMP PMID:30910805
- paa-1 (putative serine/threonine-protein phosphatase PP2A regulatory subunit): involved in, NAS PMID:10521400
- pash-1 (DRBM domain-containing protein): involved in, IMP PMID:15531879
- pat-2 (Integrin alpha pat-2): involved in, IGI with let-60 PMID:28135265
- pat-3 (Integrin beta pat-3): involved in, IGI with let-60 PMID:28135265
- rbr-2 (Lysine-specific demethylase rbr-2): involved in, IMP PMID:17320161
- rsf-1 (Ras association domain-containing protein 1 homolog): involved in, IGI with let-60 PMID:23103556
- sel-10 (F-box/WD repeat-containing protein sel-10): involved in, IMP (has input lin-45) PMID:23154983
- sel-2 (Putative neurobeachin homolog): involved in, IGI with lin-12 PMID:17215302
- sem-5 (Sex muscle abnormal protein 5): involved in, IGI with lin-15B, lin-15A PMID:1372395; IMP PMID:1372395
- set-16 (PHD-type domain-containing protein): involved in, IGI with gap-1 PMID:20188723
- sod-1 (Superoxide dismutase): involved in, IGI with WB:WBVar00089913, WB:WBVar00241238 PMID:14657502
- sur-6 (Serine/threonine-protein phosphatase 2A regulatory subunit sur-6): involved in, NAS PMID:10521400
- tln-1 (FERM domain-containing protein;I/LWEQ domain-containing protein;Talin central domain-containing protein): involved in, IGI with let-60 PMID:28135265
- vav-1 (Protein vav;Protein vav-1): involved in, IGI with lin-12 PMID:16239437
- xrn-2 (5'-3' exoribonuclease 2 homolog): involved in, IGI with let-7 PMID:19734881

Complexes and other annotated entities (1):
- PP2A-SUR-6 phosphatase complex: involved in, NAS PMID:10521400

Further genes annotated to more specific terms (79):
rad-54.L2 tam-1 cye-1 riok-1 ksr-2 lin-39 lin-52 lin-53 swsn-1 met-2 lin-11 Y32B12B.4 hpl-1 sem-2 cnnm-3 pry-1 isw-1 ksr-1 dpl-1 sig-7 let-418 gale-1 lin-15B lag-1 efl-1
chd-3 ral-1 met-1 ndk-1 ark-1 lin-38 ZK662.5 spat-3 pab-1 hda-1 lin-13 tra-4 sdz-19 apr-1 lin-10 rgl-1 sos-1 tsp-12 cdf-1 cnnm-1 mig-32 F19F10.11 lin-7 tsp-14 dep-1
pop-1 ets-6 sft-4 lin-8 sqv-5 mgrn-1 lin-15A gon-14 ldb-1 lin-35 sli-1 lin-54 C17G10.13 lin-3 trr-1 hpl-2 sra-13 lin-9 lin-37 egl-26 gei-4 ivph-3 ptp-2 lin-2 let-653
elac-2 rom-1 dpy-22 let-23

GO term: regulation of vulval development
Any process that modulates the frequency, rate or extent of development of the vulva. Vulval development is the process whose specific outcome is the progression of the egg-laying organ of female and hermaphrodite nematodes over time, from its formation to the mature structure. In nematodes, the vulva is formed from ventral epidermal cells during larval stages to give rise to a fully formed vulva in the adult.
Identifier: GO:0040028
Parent terms: is a regulation of developmental process
Regulates: regulates vulval development
Child terms with annotated genes: positive regulation of vulval development (39); negative regulation of vulval development (44)
